Disease: syndromic X-linked intellectual disability Cabezas type
Species: Caenorhabditis elegans
Database: Alliance of Genome Resources disease annotations
Description: A syndromic X-linked intellectual disability characterized by intellectual deficit, muscle wasting, short stature, hypogonadism, and abnormal gait, with variable occurrence of prominent lower lip, kyphosis, joint hyperextensibility, tremor, decreased fine motor coordination and impaired speech that has material basis in mutation in the CUL4B gene on chromosome Xq24.
Identifier: DOID:0060822
Synonyms: Cabezas syndrome; Cabezas syndrome; syndromic X-linked mental retardation 15; Cabezas X-Linked Mental Retardation Syndrome; CUL4B-RELATED X-LINKED INTELLECTUAL DISABILITY; mental retardation, X-linked, syndromic 15 (Cabezas type); MRSS
Parent terms: is a syndromic X-linked intellectual disability; is a hypogonadism; is a Growth Disorders
Evidence codes: IEA electronic annotation

Associated genes (1):
- cul-4 (Cullin-4): implicated via orthology, IEA based on CUL4B (Hsa)
